Gene set: G85144OK
Species: Homo sapiens
Database: Enrichr library GlyGen Glycosylated Proteins 2022
Set type: proteins carrying a glycan
Resource: https://www.glygen.org/

Genes (31):
KNG1, AHSG, KLK3, CLU, ADAMDEC1, VTN, PLTP, ITIH4, EPG5, NRCAM, ACP3, LGALS3BP, CP, APOD, SERPING1, WFDC2, SERPINA3, APOH, HP, AZGP1, PON1, CFI, CFH, HPX, ORM1,
LAMP1, VWF, LUM, SCARB2, ORM2, TF
